# negative regulation of integrin-mediated signaling pathway

Organism: Sus scrofa
Source: Gene Ontology annotations
Aspect: biological process
Evidence codes: IEA electronic annotation

Any process that stops, prevents or reduces the frequency, rate or extent of integrin-mediated signaling pathway.

Genes annotated directly (2):
- SERPINE1 (serpin family E member 1): involved in, IEA
- PHACTR4 (phosphatase and actin regulator 4): involved in, IEA

Identifier: GO:2001045
Synonyms: negative regulation of integrin-mediated signalling pathway
Parent terms: is a negative regulation of signal transduction; is a regulation of integrin-mediated signaling pathway
Regulates: negatively regulates integrin-mediated signaling pathway
